GO term: negative regulation of deadenylation-dependent decapping of nuclear-transcribed mRNA
Species: Rattus norvegicus
Database: Gene Ontology annotations
Description: Any process that stops, prevents, or reduces the frequency, rate or extent of deadenylation-dependent decapping of nuclear-transcribed mRNA.
Identifier: GO:0106289
Parent terms: is a regulation of deadenylation-dependent decapping of nuclear-transcribed mRNA; is a negative regulation of mRNA catabolic process
Regulates: negatively regulates deadenylation-dependent decapping of nuclear-transcribed mRNA
Aspect: biological process
Evidence codes: IEA electronic annotation; ISO sequence orthology

Genes annotated directly (1):
- Eif4enif1 (eukaryotic translation initiation factor 4E nuclear import factor 1): involved in, IEA; ISO
